Organism: Mus musculus
Source: Enrichr library miRTarBase 2017
Set type: experimentally supported targets of a microRNA
Resource: http://mirtarbase.mbc.nctu.edu.tw/

Genes (9):
Lsm11, Epb42, Lrch3, Gid4, Moap1, Clptm1, Tyk2, Iws1, Madd

Gene set: mmu-miR-505-5p
